Ep400 (E1A binding protein p400)
Mus musculus, TransmiR v3, ChIP-seq

Level 1: binding at a predicted promoter (37):
- mmu-mir-1843a
- mmu-mir-326
- mmu-mir-122
- mmu-mir-9-3
- mmu-mir-101c
- mmu-mir-12179
- mmu-mir-6926
- mmu-mir-12197
- mmu-mir-339
- mmu-mir-615
- mmu-mir-707
- mmu-mir-3473b
- mmu-mir-196b
- mmu-mir-106b
- mmu-mir-1893
- mmu-mir-5046
- mmu-mir-6928
- mmu-mir-8102
- mmu-mir-3969
- mmu-mir-12200
- mmu-mir-138-2
- mmu-mir-1945
- mmu-mir-93
- mmu-mir-9b-3
- mmu-mir-6930
- mmu-mir-122b
- mmu-mir-3108
- mmu-mir-21a
- mmu-mir-10b
- mmu-mir-9-2
- mmu-mir-3473d
- mmu-mir-9718
- mmu-mir-6236
- mmu-mir-1198
- mmu-mir-688
- mmu-mir-25
- mmu-mir-3057

Level 2: binding at a promoter supported by high-throughput data (52):
mmu-mir-18a mmu-mir-6965 mmu-mir-7669 mmu-mir-19a mmu-mir-7069 mmu-mir-3473g mmu-mir-8098 mmu-mir-1949 mmu-mir-1306 mmu-mir-1291 mmu-mir-5622 mmu-mir-3535 mmu-mir-30e mmu-mir-3068 mmu-mir-7079 mmu-mir-15b mmu-mir-3084-2 mmu-mir-3064 mmu-mir-6967-1 mmu-mir-7652 mmu-mir-6541 mmu-mir-704 mmu-mir-19b-1 mmu-mir-1967 mmu-mir-3618
mmu-mir-5134 mmu-mir-3098 mmu-mir-7068 mmu-mir-7650 mmu-mir-6975 mmu-mir-301a mmu-mir-6912 mmu-mir-719 mmu-mir-7067 mmu-mir-92a-1 mmu-mir-7674 mmu-mir-5121 mmu-mir-6241 mmu-mir-20a mmu-mir-7a-1 mmu-mir-3062 mmu-mir-8094 mmu-mir-6979 mmu-mir-1894 mmu-mir-6967-2 mmu-mir-6910 mmu-mir-16-2 mmu-mir-17 mmu-mir-5619 mmu-mir-30c-1
mmu-mir-1950 mmu-mir-7219
